triokinase activity
Xenopus laevis, Gene Ontology annotations

Catalysis of the reaction: D-glyceraldehyde + ATP = D-glyceraldehyde 3-phosphate + ADP + 2 H+.

Identifier: GO:0050354
Parent terms: is a kinase activity; is a phosphotransferase activity, alcohol group as acceptor
Aspect: molecular function
Evidence codes: IEA electronic annotation

Genes annotated directly (1):
- tkfc.S (triokinase/FMN cyclase S homeolog): enables, IEA
